Organism: Homo sapiens
Source: miEAA, NPInter mature

microRNAs (1):
- hsa-miR-106a-3p

microRNA set: CTD-2647L4.3
